skin lesions
Mus musculus (genes given as human orthologs), Harmonizome dataset MPO Gene-Phenotype Associations

focal pathological and/or inflammatory changes characterized by alteration in the size, shape and organization of the cellular components of the skin (Mammalian Phenotype Ontology, MP_0001212)

Link: http://www.informatics.jax.org/searches/Phat.cgi?id=MP:0001212
Set type: phenotype
Association: gene-phenotype associations from phenotyping studies of knockout mice
Measurement: association by various assays depending on phenotype

Genes (74):
- FADS2 (fatty acid desaturase 2)
- TWIST2 (twist family bHLH transcription factor 2)
- EBP (EBP cholestenol delta-isomerase)
- SLITRK5 (SLIT and NTRK like family member 5)
- PORCN (porcupine O-acyltransferase)
- CEBPB (CCAAT enhancer binding protein beta)
- CTSE (cathepsin E)
- NFKBIA (NFKB inhibitor alpha)
- MPZL3 (myelin protein zero like 3)
- DSC1 (desmocollin 1)
- SPINK5 (serine peptidase inhibitor Kazal type 5)
- PLEC (plectin)
- FOXP3 (forkhead box P3)
- SLC30A4 (solute carrier family 30 member 4)
- RECQL4 (RecQ like helicase 4)
- SLC11A2 (solute carrier family 11 member 2)
- B4GALT1 (beta-1,4-galactosyltransferase 1)
- NEIL1 (nei like DNA glycosylase 1)
- DLGAP3 (DLG associated protein 3)
- RBL1 (RB transcriptional corepressor like 1)
- IRF2 (interferon regulatory factor 2)
- TP53 (tumor protein p53)
- ABCA12 (ATP binding cassette subfamily A member 12)
- PIK3CG (phosphatidylinositol-4,5-bisphosphate 3-kinase catalytic subunit gamma)
- SHARPIN (SHANK associated RH domain interactor)
- CTSV (cathepsin V)
- IFNE (interferon epsilon)
- IL1RN (interleukin 1 receptor antagonist)
- NTRK1 (neurotrophic receptor tyrosine kinase 1)
- TP63 (tumor protein p63)
- TOM1L2 (target of myb1 like 2 membrane trafficking protein)
- PRDM8 (PR/SET domain 8)
- SCD (stearoyl-CoA desaturase)
- ERRFI1 (ERBB receptor feedback inhibitor 1)
- MTA2 (metastasis associated 1 family member 2)
- BHLHE22 (basic helix-loop-helix family member e22)
- NAGLU (N-acetyl-alpha-glucosaminidase)
- HR (HR lysine demethylase and nuclear receptor corepressor)
- TTC7A (tetratricopeptide repeat domain 7A)
- ITGB2 (integrin subunit beta 2)
- COL3A1 (collagen type III alpha 1 chain)
- FAS (Fas cell surface death receptor)
- CHUK (component of inhibitor of nuclear factor kappa B kinase complex)
- MECP2 (methyl-CpG binding protein 2)
- LUM (lumican)
- STAT6 (signal transducer and activator of transcription 6)
- APOE (apolipoprotein E)
- NFKBIZ (NFKB inhibitor zeta)
- COL5A2 (collagen type V alpha 2 chain)
- PSTPIP2 (proline-serine-threonine phosphatase interacting protein 2)
- DGAT1 (diacylglycerol O-acyltransferase 1)
- FES (FES proto-oncogene, tyrosine kinase)
- E2F4 (E2F transcription factor 4)
- PPM1D (protein phosphatase, Mg2+/Mn2+ dependent 1D)
- JAK1 (Janus kinase 1)
- CLIC4 (CLIC family member 4)
- SCN11A (sodium voltage-gated channel alpha subunit 11)
- FLG (filaggrin)
- LAMC2 (laminin subunit gamma 2)
- PLCB3 (phospholipase C beta 3)
- PTCH2 (patched 2)
- NCF1 (neutrophil cytosolic factor 1)
- GRHL3 (grainyhead like transcription factor 3)
- PTPN6 (protein tyrosine phosphatase non-receptor type 6)
- AEBP1 (AE binding protein 1)
- AHR (aryl hydrocarbon receptor)
- TNF (tumor necrosis factor)
- DSG3 (desmoglein 3)
- FN1 (fibronectin 1)
- HOXB8 (homeobox B8)
- KRT16 (keratin 16)
- SHANK3 (SH3 and multiple ankyrin repeat domains 3)
- IKBKG (inhibitor of nuclear factor kappa B kinase regulatory subunit gamma)
- GNAS (GNAS complex locus)
